Gene set: Infralimbic area, layer 2
Species: Mus musculus
Database: Enrichr library Allen Brain Atlas
Set type: genes expressed above or below the brain average in a brain structure
Resource: http://www.brain-map.org/

Up-regulated or higher (301):
Aanat, Adam7, Adamts13, Adck1, Agbl3, Aipl1, Akap14, Akap7, Akna, Alas2, Aldh3a1, Alg14, Ambp, Ankrd17, Ap1m2, Aqp8, Arhgap17, Armc2, Arsi, Ascc3, Atoh1, Bard1, Bbs1, Bcas1, Bcl2a1a,
Best1, Bmp2k, Bpi, Bpifa2, Bst1, Btg4, C14ORF180, C1d, C1qtnf6, C2cd4c, C5ORF45, C9ORF116, Cacng1, Calcrl, Casp4, Catsperb, Ccdc146, Ccdc27, Ccl4, Ccl5, Ccnyl1, Cd180, Cd300lf, Cdh16, Cdk1,
Cdkn2a, Ceacam20, Chac1, Chmp6, Clec1a, Clec7a, Clnk, Col4a3, Cox15, Cpa4, Cpa5, Cpa6, Crabp1, Cst6, Cth, Ddr2, Dedd, Cr2, Dhrs9, Dnajb9, Dnajc5g, Dntt, Dpp4, Dpys, Dsg1a,
Dtna, Dusp22, Efna4, Ehf, Endog, Entpd8, Eri1, F2rl2, Fbxl7, Fcer1g, Fer1l5, Fgf23, Fgf4, Fgfbp1, Fgfrl1, Figla, Foxm1, Frem2, Fscn2, Fzd10, Gabpa, Gabrr1, Gabrr2, Gadd45g, Gata1,
Gatc, Gdf15, Gdpd4, Ghrl, Gjb4, Gng4, Golga4, Gpat3, Gpr141, Gpr35, Gpr65, Gprc5a, Gstm1, Guf1, Helt, Hfm1, Hlx, Hnf1a, Hoxb4, Hoxc9, Hpf1, Htr7, Igbp1, Igsf1, Ikzf4,
Il1f10, Il1rl2, Il20rb, Il36a, Itga2b, Kank1, Kank3, Kcng2, Kcnh6, Kcnk9, Kiss1, Klhl32, Klrb1, Lama4, Liph, Lipt1, Lmln, LOC730159, Lrp5, Lrrc19, Lrrc38, LTO1, Ly9, Lypd5, Lyzl1,
Magohb, Marchf1, Matcap1, Mcoln3, Mctp1, Atr, Mmp21, Msln, Mst1, Mtx2, Mycbp, Myom1, Myot, Nbeal2, Nbr1, Ncapg2, Nccrp1, Nedd1, Neu4, Neurog2, Nhlrc2, Nhlrc3, Ninj2, Nlrp9b, Npc1l1,
Nr0b2, Nr1h4, Nr2e1, Nr5a1, Nt5e, Nubpl, Nudt15, Nup210l, Oip5, Or10a2, Or13j1, OR4C45, Or52b2, Or56a4, OR7C1, OR8H1, Ormdl1, Osbpl11, Otx1, Padi4, Paox, Pdlim1, Pemt, Pik3cg, Pla2g12a,
Plpp7, Pnma5, Pnpla5, Polr1h, Pot1a, Ppara, Ppp1r35, Ppp3r2, Ppwd1, Prdm1, Prf1, Prom1, Prps1l1, Prpsap1, Prr15l, Prss45, Psma8, Ptger2, Ptpn1, Ptprt, Rab31, Rab44, Rac2, Rapsn, Rasl12,
Rgs18, Rhag, Ripk4, Rnf183, Rorc, Rsbn1l, S100g, Sec61b, Selenov, Sema4d, Serpina11, Serpina12, Sfrp4, Sh2d6, Sirpb1a, Six5, Skap1, Slc12a1, Slc13a2, Slc22a14, Slc22a2, Slc25a41, Slc26a5, Slc35f2, Slc40a1,
Slc7a7, SLCO1A2, Slco4c1, Slmap, Snapc2, Snapc5, Sox11, Sox17, Spaca1, Spata22, Srd5a1, Srsf9, TAS2R10, Tatdn3, Tbc1d8b, Tceanc, Tdrd6, Tekt3, Tfpi2, Tfr2, Tmc1, TMEM110-MUSTN1, Tmem240, Tmem40, Tmem54,
Tmprss15, Tnfaip2, Tph1, Traf4, Trem1, Trim21, Trip13, Trpm1, Tslp, Ube2e3, Upf3b, Usp37, Utp15, Uxt, Vac14, Wif1, Wnt2, Wnt5b, Xirp1, Ydjc, Yy1, Zfp524, Zfp786, Zfyve21, Zkscan14,
Zmynd15

Down-regulated or lower (300):
Foxo4, Dapl1, Rgs10, Ndufa1, Gca, Thnsl2, Cad, Agtr2, Agmat, Tsfm, Cfap57, Zcwpw2, Baz2b, Znhit6, Mtrr, Slitrk6, Kcnj10, Ldlr, Atp2a3, Tnrc6a, Pla2r1, Rtp4, Gosr1, Grhpr, C6ORF211,
Sdsl, Il7r, Prss33, Rhbdf2, Fbln5, Bmp15, Pno1, Plk1, Katnip, Rbms3, Pdk3, Atp7b, Kif13b, Med6, Galnt6, Wdr62, Csrp1, Mad2l2, Sfxn4, Ap4b1, Gck, Fgfr2, Itgb4, C11ORF54, Cmtm5,
Pirb, Stk26, Prss41, Plp1, Ttc21a, Sox10, Cela2a, Mcc, Ube2i, Ppfibp2, Dtx3l, Slc16a6, Cox16, ZNF35, Nxt2, Msgn1, Iqcg, Spz1, Sync, Tmprss4, Nexn, Rspo4, Ccdc137, Zcchc4, Faf1,
Adcy3, Arhgap9, Exosc3, Grk1, Dnai1, Acsm5, Dnali1, Hcn2, Ush2a, Btd, Mog, Trim7, Mrps24, Rcbtb1, Nr1i3, Oxnad1, Tgif1, Fnta, Cbln1, Rbm8a, Nat2, Clk3, Tk1, Itprid1, Cd69,
Nup37, Chst3, Cog8, Nudt17, Rabl2, Sftpd, Dach1, Ube2d2a, Minpp1, Lox, Pdcd1lg2, Ly75, Stat5a, Tssk3, Rcan3, Elovl2, Hes6, Gamt, Cenpn, Nkapl, Vsig8, Ampd2, Washc4, C16ORF70, C7ORF55,
Cldn14, Cd209a, Amdhd1, Qdpr, CXORF21, Sowahd, Nat8, Mcat, Otx2, Dnajc12, Grap, C7ORF34, Slc3a1, Gjd3, St8sia4, Scn9a, Il33, C15ORF48, Rhod, Gtf2a1l, Sstr5, C17ORF50, Slc43a1, Cdkn2d, Trim29,
Iqub, Csrp3, Nadsyn1, Rwdd4a, Zfp512, Cep350, Tnni1, Lrguk, Kif9, Scx, Orc3, Txnl4a, Sirt6, Fkbp7, St6galnac1, Gcnt3, Sgo1, Crlf1, Sla2, Hormad2, Gsto2, Rara, LOC100130301, Nr1h3, Ofd1,
C11ORF88, Pde3a, KIAA1751, Yipf2, Alx1, Zfp92, Hoga1, Timm17b, Clic6, Padi6, Adap2, Cndp2, Eps8l3, Taf5, Nhs, Cdx4, Exosc4, Oasl2, Gckr, Mrgprf, Cript, Ptprcap, Fbn1, Alkbh2, Ltbp3,
Eml3, Atic, Tmem154, Ucp3, Pex7, Pank3, Ncr1, Septin6, Nudt12, Aspa, Prr15, Eif4ebp2, St8sia6, Mrgprx2, P4ha3, Muc20, Cd55, Etfrf1, Emcn, Or52d1, Lrrc1, Rhog, Pcnp, Mettl6, Fcgbp,
Nek11, Clgn, Fam89a, Timp4, Als2cl, Hmx3, Lsm6, Slc27a2, Cryab, Adipor2, Tlr3, Recql4, Kprp, Guca2a, Papln, Anln, Mid1ip1, C1ORF194, Pgp, Ciao3, Prss36, Ush1c, OR51T1, Lrpprc, Plekha8,
Ogg1, Ggh, Mtmr2, Pepd, Elovl1, Wfdc9, Pou5f1, Ly86, Tat, Ikzf2, Ninl, Fkbp14, Slc7a13, Mex3a, Nfkbib, Tmem120a, Fbn2, Angpt4, Trim42, Krt16, Frrs1, Il6st, Faim, Cldn11, Trim28,
Fzd9, Bcl2l14, Tnni2, Ccnd3, Crygs, Trim72, Ciita, OR11A1, Pou2af1, Dennd1b, ZNF184, Pi15, MGC50722, Slc6a16, Nxn, Atp7a, Pdcd2, Map2k6, Afp, Col15a1, Tmem190, Spink5, Ppp1r14d, Snip1, Clcnka
